# leiomyomatosis

Organism: Saccharomyces cerevisiae S288C
Source: Alliance of Genome Resources disease annotations
Evidence codes: IEA electronic annotation; IMP mutant phenotype; ISS sequence or structural similarity

A leiomyoma that is multiple and diffuse.

Associated genes (1):
- FUM1 (fumarase FUM1): implicated, IMP PMID:20231875; ISS based on FH (Hsa) PMID:20231875 | implicated via orthology, IEA based on FH (Hsa)

Identifier: DOID:5138
Synonyms: leiomyomatoses
Parent terms: is a leiomyoma
